St3gal2
Mus musculus, miEAA, miRTarBase mature

microRNAs (11):
mmu-miR-1930-5p, mmu-miR-1952, mmu-miR-200b-3p, mmu-miR-200c-3p, mmu-miR-201-5p, mmu-miR-204-5p, mmu-miR-211-5p, mmu-miR-3059-5p, mmu-miR-343, mmu-miR-369-3p, mmu-miR-429-3p
